granulocyte colony-stimulating factor signaling pathway
Xenopus tropicalis, Gene Ontology annotations

The series of molecular signals initiated by the binding of the cytokine granulocyte colony-stimulating factor (G-CSF) to its receptor on the surface of a target cell, and ending with the regulation of a downstream cellular process, e.g. transcription. G-CSF binds to the receptor (CSF3R).

Identifier: GO:0038158
Synonyms: CSF3 signaling pathway; G-CSF receptor signaling pathway; G-CSF signaling pathway; granulocyte colony-stimulating factor receptor signaling pathway
Parent terms: is a cytokine-mediated signaling pathway
Aspect: biological process
Evidence codes: IBA biological aspect of ancestor; ISS sequence or structural similarity

Genes annotated directly (3):
- csf3 (colony stimulating factor 3): involved in, IBA
- hax1 (HCLS1 associated protein X-1): involved in, IBA
- jagn1 (jagunal homolog 1): acts upstream of or within, ISS | involved in, IBA
